Set: r6 (gustatory) part of solitary complex
Species: Mus musculus (genes given as human orthologs)
Database: Harmonizome dataset Allen Brain Atlas Adult Mouse Brain Tissue Gene Expression Profiles
Set type: tissue
Association: gene-tissue associations by differential expression of gene across tissues
Measurement: gene expression by in situ hybridization

High expression (896):
DNAJC5G, SNRPN, IDH3B, GAS2L1, ADPRH, DCAF11, PKD2L1, DNAJC27, AARD, SERAC1, TRIP11, VCPIP1, DMBX1, EIF3J, SPMAP2, TMEM253, PGK1, ADH5, FBXW2, TMEM260, LTA4H, ALDH5A1, XIRP1, RPL3L, NOBOX,
SERINC1, GALNTL5, PDZD7, CEP164, RAP1GAP, RHOT1, PARG, GHRH, DSC2, CSGALNACT2, MFN2, LINGO4, SLC35B1, MAST4, SYCP2, BOLA1, MBTPS2, ARMCX5, FOXF1, ZNF112, TRMU, IDH3G, SDAD1, ALDOA, JAK3,
TRAPPC8, IL7R, SOX18, SSBP3, DMAC2, FASTK, PRKAA1, UBQLN1, NOX3, NUDT22, TAFAZZIN, PHB1, TRAT1, APOBR, ABHD8, GALR2, APBA3, CCDC97, OR8D4, WASHC5, ITGA2, TERB1, DARS2, LRPPRC, DDX1,
PSMC1, MFSD11, BEND3, CAPZA3, ADSS2, RAVER1, PTPRC, ANKRD13D, COXFA4, ANKRD34B, MORF4L1, TMTC3, DOK7, CYP2S1, ATP5MG, BABAM1, CRAMP1, COL13A1, LYPD4, SUDS3, PDE7A, MGAT4B, SLC22A23, LRRC47, JAZF1,
RAB11A, ATG9B, MKKS, SMIM23, PRPF18, KLC4, IQCH, ZNF398, LYRM4, KIF13B, FAN1, ENO1, REL, MSH3, ISCA2, UHMK1, UCP3, CKAP2L, CCDC61, LAMTOR2, USP49, MINAR1, CLUH, GGA3, TCF19,
YJU2B, NT5C3B, ENPP4, VSIG10, WDR20, NDUFAF7, COG6, APCS, NDST2, MIP, MFSD12, ZNF622, PSMD1, COQ9, FAU, CHURC1, FBXO33, CCDC38, ZNF704, TTC39A, PRDM10, COG5, GPX2, NELFB, SLC2A2,
GOT1, AICDA, CEBPG, ARHGEF10L, PHF20, EHF, EPS15L1, EVA1B, LNX1, BIN3, CNNM2, LRRC8C, DCAF8, ARFGEF2, RIPPLY2, LDAH, SUCLA2, CLASP1, CHRNA1, CLPTM1, ABAT, NSD2, SNX32, RAB29, RPL17,
CIMAP1A, ELAPOR2, EIF4EBP3, ATP8B1, MVB12A, NPHP3, ACAD9, DNAJA2, MAP3K4, IGF2R, APOO, SLC25A10, BRCC3, CFLAR, MIX23, MOV10L1, CHCHD10, PDSS2, RIC3, FAM227A, RMND5A, NOL7, VWA8, SNX14, SAMD15,
ZNF142, CCT3, HSPA4L, CCT5, NPBWR1, TYMP, HACD1, TSPAN32, MCF2, MCM8, PSAPL1, QNG1, KCP, TSHB, YPEL4, ABTB1, PLAAT5, ESRRB, TOP3B, ACP6, ZFX, GUCY1A2, GAB1, LIN9, TAS2R42,
ZNF276, SMIM12, SLC25A5, STARD9, MECR, PLEKHM1, RNF6, HYAL2, IGF1, CYP4F2, CS, UGCG, MED19, KCNK9, TMC4, RPS27A, POLG, CPAP, UGT1A6, THOC5, HK1, CYS1, FNDC5, GARS1, SNX27,
KLHDC9, FARSA, FOXA3, EPB41L3, GAN, SAMD10, NKIRAS1, METTL15, SAMM50, REM1, MAP2K3, CLASP2, PSME3IP1, ACTL6A, IPMK, SACM1L, GKAP1, C16orf95, HAPLN2, TLN1, CANX, DHX29, SPTSSA, TBATA, TAF1B,
POLD4, TAAR5, RAB22A, ANAPC2, INO80D, PDCD6, TTC38, PLBD2, ADAMTS17, DECR2, EVX1, TECR, FH, ZBTB14, ADD2, WDR73, PRODH2, BCL2L14, ACBD5, RP1, MARK1, RIDA, BIVM, RECQL4, CUEDC2,
OLIG3, TRIQK, ANKRD34A, DIP2C, ZNRF4, LAMA1, SPOCK2, PRKDC, CDC50A, RPS2, SLC24A1, LAMB1, MAB21L2, NLRC4, ONECUT2, UGGT1, LOC100505478, MUL1, SCAP, PAX4, ASB14, ACLY, SNTA1, RNF14, GREB1L,
POU2AF3, EXOC6B, AVPR2, SH2D3C, BYSL, SCAPER, SEMA3A, LRP3, ADAMTS7, MREG, KIF1A, MINDY1, UBE2N, TRAP1, ELOVL6, AMER1, SYT4, NDUFB5, MAP1A, ZSCAN30, ZBTB49, RABEP1, CCDC106, PLEKHN1, CSRP2,
NSDHL, HMX3, OGDHL, HGS, ABCC8, KCNJ11, MPC1, RNF222, PRKAA2, ACAT1, DMTF1, YTHDF1, TMEM192, LEMD3, TM9SF4, TUBGCP6, PRPF40B, EIF2B3, RBMS3, NDUFB6, DGKQ, RHAG, ASCC3, CDC50B, PPP2R1A,
ZNF267, NFE2L1, PCYT1A, SELENOI, CDC5L, EMC10, DDX11, MYH7, CATSPER2, BDP1, SAE1, MMP19, USP40, COX6B1, LIN52, NCS1, MVB12B, ABCF1, MED18, EPPIN, NDUFV1, TYW3, RHOA, DDX31, SENP5,
RNF217, NDUFA7, PPY, TMEM25, TUBGCP4, TSTD1, ZNF846, OCA2, MCM9, LIMD1, PANX2, MROH1, UBE2V2, KIAA0930, DIS3L, PTCRA, ABHD10, ADSS1, NRBP1, PCDHB16, PRDM2, HERPUD1, RABGAP1, ZNF319, DENND3,
PGAM1, TAS2R7, RNF212, SLC34A3, GFRAL, BLVRA, HAS3, MAP1B, IFNK, ZNF665, GABPA, UTP3, SUPT3H, FMO4, FGD4, ZFP2, VEGFB, PPTC7, CFAP97, MICB, ADGRG4, PPIP5K2, TRIM8, SNN, LDHD,
MSH5, RBPMS2, TBC1D15, TEX44, ELF4, MRPL35, COL19A1, ZNF641, SNTG1, FAM170A, MDH1, SEC23A, MTREX, SNRPD3, RPE65, KRT222, DRG2, KIF5A, SLC39A13, LRP1B, AGO1, TSTD2, IGSF23, KRT18, COL11A2,
BCL2L1, PRDM5, INSR, SLC35B3, LCN9, IPO8, GRSF1, DMAC2L, UBE3C, ZNF341, RBL2, ELOC, MPHOSPH10, ABLIM2, CAB39, STAM, MCTS1, PRXL2B, MAP6, CYTL1, ZNF790, PNPLA5, COA3, TAF7L, CIB3,
SLC12A6, MCPH1, PRAM1, ELP1, NUDCD1, SNAP29, PPP1R13B, SGCB, ADAM7, MAD1L1, GRAMD2B, EXOC4, LYPLA1, TADA2B, C4orf51, BPIFB1, IFNE, PAX8, IFNG, RINT1, IL33, SPATA20, GLS2, PPFIA1, PGCKA1,
MB, PCOLCE2, ACTR10, DENND4B, CXCL3, PNMA5, HOXC13, HDDC3, ALDH1A3, PDE3B, ZMAT3, CLEC4D, DRC10, PSMC6, TMX2, DAXX, SLC25A3, KIFC3, HAGHL, CABP7, APLP2, SNUPN, PHGDH, ZNF106, RALGPS1,
CYP7A1, COA4, VEPH1, AIFM2, PTBP2, HELQ, SLC16A6, SDR39U1, THUMPD2, HSPD1, ZNF235, NXN, CD80, CDC26, KNL1, MAP1LC3A, TC2N, TLE2, CLDN23, KLHL26, GREM2, STX16, COG7, CTNNBIP1, HMX1,
ZNF180, PRPF4, PARPBP, RND2, TBC1D9B, TRPV1, PBLD, ZNF585A, PARD6G, ELOVL5, FRS3, ATP8A2, CCNH, MRGPRG, MYRFL, POLR2A, PIK3CA, MPI, PIK3AP1, LMX1A, ERMARD, SRP68, MOCS2, TIGAR, FIG4,
NAPB, ITPRIP, BMPR1B, CCDC90B, CCDC89, ZNF274, PI4K2A, BCDIN3D, RNPS1, ZNF687, TLE6, FAM81B, AQP11, USP20, TSPAN17, BICD2, PIGX, KLHL12, NDUFAF2, UBE2D2, SNAP23, TRIM66, EGFL8, WDR72, ABCC5,
TMEM72, RANBP3, TMCO1, OGDH, GAL3ST2, MMEL1, SDCBP, MCOLN1, KPNA6, NOX1, P2RX5, KCNH2, SPAST, OAT, GTPBP3, NHS, CEP162, KLHL32, SLC25A37, ATP6V1A, BMS1, ITPR2, CAVIN4, TTBK2, RPL28,
MDGA1, MAP1S, UTP15, LIPT2, PBX1, SLFN5, RAD23A, RBBP4, PDPN, CR2, ZNRD2, RAG2, NINL, STRA13, TOM1L2, CLCN6, ZBTB7A, ZNF827, FXYD3, KCTD19, GSPT1, IVD, SLC25A40, PHRF1, MIMS1,
SPSB1, CRYBG2, SCFD1, EHMT2, PRSS38, NACC1, LRRC8A, HYPK, MYH10, DDX3X, ATP5MC3, ABCC2, DNAJC25, TPPP2, LIG3, ELAVL3, GPR160, ZNF750, ANXA10, SCN1A, TBL1XR1, PHYKPL, TRIM32, MIB2, PRELID3A,
LRAT, RNF208, RFXANK, ZFP30, KIDINS220, APOL2, ART3, OTC, ZFP91, FIBIN, TMEM243, IBTK, NME5, RPL30, AGPAT3, STUB1, FAM124B, KLHDC8A, SCEL, TMEM165, MISO1, RASSF5, SLC39A9, KAT5, CMPK2,
MAP2K7, LEPROT, TTC34, FANCA, COPS7A, AP3B2, CDA, AARS1, CELSR1, SYN3, COPS5, WDFY3, RTRAF, RLIG1, ZNF251, OSBPL7, PARP16, COPS3, MRPL4, CGAS, SNAPC2, PNPO, BHMT2, CCDC120, SLIRP,
C20orf141, ATP5MC1, ENPP5, LETM2, IRF7, ATP2B3, TMEM255B, FASTKD2, TRIM37, CANT1, EIF2AK1, UROD, DACH2, FAM229B, MAPK12, MAP4K5, RASA2, CDC42BPG, ME3, ALG1, MOB4, ZCCHC3, DAP3, N4BP3, SRI,
SH3RF3, ELOVL7, PSMF1, C10orf88, DNAAF9, AIF1, TJP3, PLEKHB2, NUP153, PITPNM3, ELAVL1, PNPT1, DAAM1, ACAD8, PKHD1L1, KANSL1L, C1GALT1C1, SLC25A39, ATP6V1E1, XRRA1, CRAT, FBXO41, PSEN1, COPS6, MRTO4,
PEX11B, IRGQ, CEP57, ERICH6, PCDHB1, NDUFA3, PRORP, TMEM250, USPL1, ADAM20, HFE, PKNOX1, CHRAC1, SFXN4, SCARF2, RAD52, PIP5KL1, SMARCC2, PLCL1, ZNF786, IDUA, PCNX3, NME4, MOCOS, ADCYAP1R1,
DDT, AQP1, CYP2U1, PIK3R3, ZC3H12C, CEPT1, HADHB, UAP1L1, FBXO44, LMNA, PDCD2, CAMKK1, WFIKKN1, AUH, CLPX, BCLAF3, STEAP2, CPEB2, ARHGAP12, SEC24C, RNASE2, UQCR10, PRPS2, TAS2R38, ST18,
PLAC8, IFT27, ALX1, TTC39B, CORO6, RTL4, FBXO11, TRARG1, DUSP13B, KRT32, DAO, TBC1D9, SYF2, PLEKHM2, SLC25A17, VPS35L, COX19, ZFP41, GRIK4, IDS, FAM185A, MGAT2, FLYWCH1, DCUN1D4, TMEM41B,
PNKD, CPEB3, MARS1, DNASE1L1, ATG2B, KLK14, CISD1, GEMIN5, IQSEC1, RORC, TUBD1, TRAPPC3L, CCL11, RBBP5, ACACA, SUSD1, BNIP3L, PPCS, AKT1, EIF2A, YARS1

Low expression (536):
MGAT1, SDS, TMEM144, FRMD6, XPO1, F2RL1, TRAF1, C1orf56, LAP3, PRMT2IP, EDARADD, ANGEL1, SOBP, CCSAP, PLA2G3, AREG, CCDC59, TMEM213, HHIPL2, C5orf52, CYRIA, TBPL1, NAA15, MFAP2, TLCD4,
MACC1, ARHGAP17, DDAH1, ATXN1, EPN2, CHST4, POLE2, MRI1, SCN5A, CNGA2, C3orf70, MPIG6B, OSBPL10, MYOZ1, TMEM100, BTBD3, UBTF, NATD1, TSLIG2, NUP107, FAM32A, HIGD1C, GIMAP6, FGG, CPT1B,
EYA3, PAN3, ST8SIA2, FAM110A, KRAS, KLK5, FGD6, PAX3, GPR39, SSX2IP, RPTN, MTERF4, SLC3A1, CSTPP1, MORC1, DHX33, GDPGP1, SNU13, NUP88, BTG3, ADAM12, SYPL2, CDCA3, CDK7, HMG20A,
AGXT, ADGRB3, CENPT, TIMMDC1, NOP16, TM4SF4, BKGD, PLA2G15, GALNT18, CDHR5, DHRS11, CORO1A, PCSK5, NUDT13, INTS13, FXN, CDC42SE1, ARHGEF18, PHTF2, PLEKHO2, SYTL4, ICOS, FAM89A, CAMK2A, MMP1,
IDO2, CA4, ERBB2, LRRC42, GUSB, CTPS2, PFAS, PROZ, LMO2, SPATA32, PCDHGA12, EBI3, RASSF9, CDK5R1, H2BC18, CHST6, CAMK2B, MCOLN2, SLC25A41, PRKAG2, LSM11, DIABLO, SPRY4, HTRA3, CCR3,
FNDC7, FBLIM1, WDR45B, RSL24D1, CDC42EP1, PLXNC1, EFCAB7, INF2, NCKAP5, IFRD1, NR4A1, BRD3, PDK1, RGMB, ARHGDIA, BSND, SYT1, SIL1, YJU2, CEBPD, SLC35D3, EFNA1, BORCS6, WDR64, REEP2,
IL12A, FAM20A, NCAN, ASIC2, NECAP2, E2F1, NTMT1, MED29, ORMDL3, TNFAIP6, AGPAT1, RNPC3, SPTLC1, TEP1, RBM8A, SSC5D, EEPD1, ERLEC1, LHX6, IL2RB, GDF6, SIRPB1, MED30, GNAI1, SH3TC2,
MED25, ARF4, DOK3, ATF7IP, USP30, VSIR, LILRA5, STXBP2, IGSF3, CD5, CRTAP, HEBP1, ZC3H10, CDPF1, FOXH1, TMEM116, SPATA2L, MAT2A, APPBP2, EIF3B, SLC43A3, MTG2, LECT2, POLR3H, HOOK1,
NCAPH, CZIB, MPP3, CDX1, B3GALNT1, TBC1D10A, PRR23A, ACTL9, INPP1, SERPINA1, FGL2, TOM1, AP3M2, LHFPL4, GPR3, YIPF5, GPR156, PHF23, CFAP410, C19orf25, GET4, PARP10, CIDEC, KDELR1, SGCE,
PDIA5, SHISA5, EXTL3, BRINP1, FCMR, PPP1R3C, KLF10, MRPL38, GUCY2C, PAPSS1, GPR26, CELF3, BHLHA9, DUOXA1, NAT14, THOC2, NABP2, COA5, SMTNL1, HTRA4, FOXO1, CXCL17, ZMAT1, LITAF, TRDN,
NADK, OR1L6, GCK, PDE8B, ACSM3, XRCC1, HMGCR, CILK1, RETREG1, STAT5B, GNAO1, TMEM11, DERL1, MMP14, LHX2, XRCC4, PSMB11, ANKRD53, TOMM6, COL23A1, TIMP2, NXNL1, THAP1, NME3, MEF2D,
PTPRS, SIKE1, DDX39B, KITLG, FBH1, CFAP90, SI, ADGRA2, TASOR, CDKL5, DHX32, DOCK2, IL16, PRSS23, ZNF638, SP7, MAIP1, NETO2, SPATA4, DCBLD1, DCAF12, SLC36A2, LSM1, OR13D1, GPR88,
ELMO2, EPX, CHTF8, INPPL1, EAF2, PADI6, CHCHD6, PLEKHF1, LYPD1, ZSWIM1, PARD3B, LOC100132146, POMGNT1, ST8SIA6, COL18A1, MAK16, FGFR4, SLC30A1, NPY, RAC1, OLFML3, CHAC2, CDCA5, DGKH, OR1B1,
USP24, AVP, IRF5, CCDC9, BROX, ETFBKMT, IGFBP5, POU4F3, SLC35F1, ZBTB5, HNRNPDL, SSR3, WASF2, ARF1, FAM133B, KCNS2, LRG1, WIPF2, LRRC2, GARIN5B, INO80, PITX2, MYNN, PSMG3, ZFAND3,
OR5A1, CHD3, METAP2, POLR1G, GAS7, MAJIN, PRSS16, PRKAR2B, DNASE2B, SLTM, SP110, GRM1, ALKBH4, DCTN2, LIPG, REEP3, SLITRK5, ZNF282, KCNH5, SELENOK, SNRNP70, ITGB7, TCP1, BARHL2, SLC17A9,
ITGAL, EYA4, CEP57L1, UBE2I, ALPL, CLVS2, CD7, MICAL1, PHAF1, ITM2C, CEP290, LRRC56, FKBP1A, RIMS3, CSN3, SBSN, GLIPR1L2, KCTD17, TMEM161B, PDZD11, ZNF408, LRRC8B, BIK, STK26, TGFB1I1,
AADAT, GGA1, TGM4, POFUT3, ZMYND11, MAN1C1, VPS37D, EYA1, NMI, ARHGDIB, CCDC198, PKP1, PGM2L1, RFX7, SLC41A1, CINP, S100G, SYS1, CCDC169, SLC46A1, CCR5, PHF12, BTBD2, ATP6V0E2, EIF2AK3,
CCDC77, RHBDD2, AGPAT5, CD47, SORCS2, RAPGEFL1, LRRC18, POLR1D, DPP7, ATP6V0A2, DAPK2, PCDHGB5, RPS20, TMEM132D, DCTN5, ARMCX2, APOBEC3B, PPP1R17, GGT1, SAXO2, SLC33A2, SPPL3, TRH, PRDM9, FXYD7,
TUBG2, MRPL36, LRFN4, ILKAP, SEC61A1, RNF144B, DPF1, PLA2G10, EPHA6, INHA, HSD17B4, PTPRZ1, UNC13B, DGAT2, MANSC4, EXOC3L4, BTG2, NRAP, CFAP299, SHC3, AADAC, B3GNT3, NEMP1, N4BP2L2, CD200R1L,
POLE3, OR13G1, HSPB7, MRPS17, CACNG3, MPV17L, APOC4, EPC2, TM9SF1, CNPY3, LEFTY1, TMEM14C, FRMPD2, CTXN1, ZNF426, MRPL33, SETDB2, LUC7L, BAZ1B, TRAM1, FHL2, UQCC4, TMBIM6, TWF1, TNFRSF17,
DVL2, BPTF, TRIM68, DIS3L2, RCC1, SCLY, U2AF2, KCNK10, GLP2R, RBSN, ZFP36, LSM6, OR4Q3, RGS1, GABRA4, ADRA2C, ABCA3, SNX11, RTP4, H2AC25, SERPINA6, PPP2R2C, PIKFYVE, GPR132, NANS,
MAZ, SCAMP4, SSTR1, MTMR9, PUM1, MAP3K5, MBNL2, LLPH, OR1Q1, RHEBL1, ALAS1
